Breast Carcinoma (part 2 of 2)
Homo sapiens, Enrichr library DisGeNET

Set type: genes associated with a disease
Resource: https://www.disgenet.org

Genes, continued:
ZNRF3, CDK14, MIR346, MIR146A, GATAD2A, TRPS1, SRARP, IRX2, PTPRA, MRPL19, SGSM3, POLL, PPIB, CERS2, SFR1, ANO8, HPRT1, NR2F1, MALAT1, CHI3L1, HEATR6, S100A1, EEIG1, PIN1, PIK3R2,
TIPRL, PIP4K2A, NME1-NME2, SLC12A7, LIMA1, NOS3, NEFM, CCT2, PPP1R1A, PAK4, IGSF1, NIPBL, ELANE, RNU1-4, UXT, CD70, SEMA3F, HSD17B2, POMP, WIPF1, A2M, DYRK1B, MIR195, CYP3A7, RAP1B,
PML, TXNIP, CDKN2B, POU2F2, MAGEH1, MT1B, BHLHA15, FZD1, GPX4, CTNNA2, CCL22, SRSF1, HLA-DQB1, MIR192, ETV4, JAG2, MIR621, HSP90AA1, AMOT, HTT, HSD17B6, FABP7, MTHFD2, BPIFA4P, SPG21,
PSMD6, ZNF326, MIR199B, DDX17, RTN4, INSIG2, NPNT, CCND2, TSPY1, TRIM23, TRPM7, CTBP2, CDCP1, FUT3, PALD1, GAB2, APOC3, UCHL1, CALM3, TRIM62, SERPINA1, LOC101930123, RBM3, LOC102723971, CLIC3,
RELN, CFAP54, HCCAT5, TRAF2, RBP1, GPRC5A, TSGA10, CHAF1A, KCNIP3, ITGA4, AOC1, CDKN1B, USPL1, TMED5, AKT2, NRAS, ERVW-1, BCL2A1, FBLIM1, GPX7, CDC42BPA, ILK, PFDN4, PLAAT4, HGS,
MLC1, MIR208A, NSG1, RBBP4, CHFR, NOTCH2, SLC2A14, CYP2A6, FRS3, CSGALNACT1, TACSTD2, H2AZ1, ATN1, MIR17, PYHIN1, PINK1, SSR1, ENPP2, MAST1, ABCA4, IFNGR1, PDK1, SLC33A1, DLGAP1, CCND3,
PSD4, ENO1, MECP2, TIMP2, CFTR, ESRP2, TRAF6, GATA4, POT1, ITGB1, TBP, SLC19A2, KREMEN1, SLC39A9, GALNT6, RAB3D, CEACAM3, FANCF, FBXW4, MIR29A, PTGER2, GRHL2, CST5, NKD1, SOX7,
VRK1, IL2RG, RECQL, MIR22, LINC00328, ZHX2, MYD88, BRD2, TAS2R38, SERPINA4, CXCL5, SLC3A1, CDK2, MIR485, CSNK1E, SMAD3, TNFRSF12A, LINC00240, KCNH1, DOCK11, MAD2L1, RALYL, PMAIP1, CASC16, AGO4,
SERPINB2, GABARAP, S100A16, B4GAT1, MIR127, SPDEF, ARGLU1, EEF1B2, TBX1, RLN1, GAPDH, DNAJA3, PADI4, PLK3, BIRC3, SLC39A7, PHB2, CD200R1, PPP2R2A, MYT1, SSTR3, UBE2C, CREB3L4, MIR21, TNIP3,
AFP, EEF1B2P2, AURKB, UTS2, TFF3, STING1, SLC25A5, ACTR2, MIER1, DDR1, AQP3, RASSF1, GALNS, G3BP1, SIRT6, MIR448, YPEL2, C1GALT1, ERVK-2, HRH3, BMPR2, PRMT5, ADH5, TERC, RAD21,
TFAP2C, LDHB, TSPYL5, RELA, ASTN2-AS1, RND1, MIR196B, PDLIM7, MCAT, SLC27A2, ATF4, EP300, ACKR4, ENAH, SGCE, HOXB7, LIF, OSM, ARMC8, CRIP2, ZNF668, PIWIL2, ADH1B, CEACAM5, CPA1,
KANK1, SEPTIN9, COL11A1, NR1I3, FLACC1, CLCA1, PSEN2, HFE, DUSP22, BCAP31, RNF182, SSX2, RUNX2, IDO1, DNAJC2, ZC4H2, TAAR5, MIR26B, RPS6KB1, FSD1L, NUSAP1, SPP1, SH3BP4, HLA-C, VPS51,
KIF23, SULT2A1, SART1, PLCB2, TP73, MIR934, LYPD5, SETD6, PTGS1, ITPR1, MAPK3, ARRB2, ETF1, EIF2AK2, ACE2, APOE, NDUFS3, AIRIM, UGT2B15, PTPN3, HSPB3, MT-CO1, TMX2, EEF1A1, SAGE1,
ACKR2, DKK1, BDNF, BCAS1, DOC2A, FOLR3, HP, BID, DMP1, MIR30C1, SLCO1B3, ANPEP, RAG2, SRM, ALDH2, MIR296, XBP1, LBR, C4A, MPG, ECRG4, ERVK-19, HSPH1, MLH1, WDR20,
ESR1, NDUFAF4, GRAP2, EBF2, SMC2, ECE1, REXO4, CMTR1, TDO2, IFNGR2, TNFRSF11A, ADAM17, F9, APEX1, AICDA, BARX2, TAM, DCTN4, OTX1, MIR18B, FCER1A, NEDD8, GAL, MIR128-1, ERBB4,
E2F3, PTPN11, SSAV1, CELF2, MPEG1, EPHA1, ATP2A3, BDKRB1, RTCA, HORMAD2-AS1, MCAM, CLDN2, CERK, PSMD14, POU1F1, MIR101-2, CDK5R1, PTPN2, SDHD, POLD3, ADRB1, MUL1, CBX4, MSI1, MET,
TIPE2, HMGCR, YLPM1, PRKDC, UGT8, LASP1, MCM8, MIR3908, CTU2, CTHRC1, PAFAH1B1, BMI1, COX5A, OPN5, AGR3, CBX7, PEA15, DCD, CRYAB, PON1, MTSS1, ENGASE, PA2G4, PLAT, HPN,
FOXC2, BRCA1P1, AKIP1, SENP1, TRERF1, ESRRG, CBL, LRMDA, TNFRSF1B, SMPD2, A2ML1, REN, ZNF37A, PPIA, MIR222, BUB3, SEC23B, MIR675, MAT1A, TCL1B, ST3GAL1, EFEMP1, ARHGEF25, PTP4A2, GC,
FOXC1, MIR1258, SMAD7, MTNR1A, SELENOF, ANLN, CDKN1C, TLE3, BRI3BP, FSTL1, ITGA2B, NCOA2, SRGAP3, MPC1, NDUFB9, BTLA, TCL1A, RXRA, CXADR, HLA-DOB, MST1R, PRSS55, GRID1, CST9, REG1A,
TEP1, LUM, CALCR, FBXL7, SYNPR, CTSK, TSHZ3, ABCG1, PDPN, OLIG2, CD27, G6PD, PI3, AKR1A1, TCHP, TNFRSF1A, PAH, GCY, FXYD3, ELF3, AURKC, MMP8, CAST, ITIH2, RPS6,
IL20, RGS6, STAT1, PRAP1, PTGES3, ATP1B1, PIWIL4, IL18, PFN1, MIRLET7C, COP1, HSP90AB1, HSD11B2, KDM6B, AZU1, MIR668, KIFC3, SLC39A6, TRIM33, RRM2B, GAREM1, SNRPN, CCNF, TP53I3, ITIH4,
CDR1, BUB1, PLCG1, CR1, MIR487A, ZAR1L, ADAMTS15, SLC7A10, DHX16, EGLN1, HSPB8, LAMTOR3, STXBP4, IKBKG, TLN1, SET, SLC52A2, PTBP1, RPS27, SYK, CBFB, HPGD, MIR29B1, UBE2E2, TAOK3,
MYBBP1A, POC1A, BAIAP2L1, GFM1, PLCG2, ZBED1, PRKCD, KAT2A, SLC34A2, AHSG, FGD5, SIAH1P1, MIR204, IL1R1, NRF1, BACH1, TERF2IP, ANP32B, SLC6A14, PIH1D1, SULF2, ATL1, ILF3, TNXB, PHB1,
GIGYF2, SOAT1, MXI1, SF3B3, PRH2, CARM1, DIRAS3, ACP5, MAPK15, BMPR1B, AGO2, PCSK7, NPY2R, ARPP21, UHRF2, MYOF, PTRH2, MRPL13, LTBR, PWAR4, CDH13, MC1R, CBX8, ATAD3B, PAX6,
SRSF3, CDC25A, TWIST2, GGTA1P, IL7R, PDZK1IP1, POLI, ADAMTS17, CHD1L, IL6, LRIG1, SLC14A2, ALX1, TENT5A, TMBIM6, F5, KANSL1, CRIPTO, MRE11, MELK, ELL, SLX4, GDF2, VAT1, STAT3,
DHFR, CT45A1, ALDH1L1, PSMD9, FERMT3, RIN2, AFF3, MT1A, MSH2, GPX3, CTNND1, RBFOX2, TOX3, LAMP2, FAS, WWC1, BUD31, SDF2, ATAD2, NELFB, C3, FHL2, SPMAP2, RPL23A, RUNX1T1,
EPO, KAT7, MC3R, CA13, AARS1, ZNF35, ECHS1, NR6A1, NKX3-1, MMP11, RORC, HDAC8, PLEKHB1, STX1A, NCOA6, DKC1, DVL1, BRD3, FRZB, EPB41L5, HEYL, SNAI1, PPA2, ORAI1, AHRR,
STS, TMEM132D, SH3KBP1, GSK3B, HPX, TNFAIP1, CEACAM19, CDK8, CBFA2T2, NFATC3, DTX3, KCNA1, USP22, S100A11, TMEM33, ITGA9, KMT5B, ERCC1, CXCR5, NID2, PDE8A, RITA1, PMEL, CTR9, GEMIN4,
CYFIP2, MYCL, EPOR, ANAPC7, SLC2A4, KCTD1, POR, PIP5K1A, FLT3LG, LZTS2, RBMY1A1, HABP2, VDAC1, COPS6, UNC45A, SIPA1, ADAMTS13, TCEA3, DCN, PRDX1, ADCY8, BNIP3L, NOTCH3, PINX1, PTPN14,
QRSL1, SQLE, PARVB, EPHA7, CISH, SPACA9, FGF8, FAT4, DHS, MIR151A, CASZ1, TKTL1, AHR, FCGR3B, CLCA2, HPSE, SERTAD1, L3MBTL3, MIR940, KCNJ3, SPRY2, KIF2C, NF1, CUL1, ASAH1,
FOXA2, CCL2, CCDC134, RARB, ERV3-1, FAF1, MIR33A, CSHL1, WNT11, TRH, WASL, GALNT14, ADORA1, LBX1, PDIA2, NCOA1, SMYD3, PRKAG2, RPN2, GGN, TSPAN1, GLI3, ULK1, BEX2, HERC2,
ROM1, EN2, CPB2, UBQLN1, FXYD5, HMGB1, TYK2, PC, WAS, MTNR1B, BCCIP, MYBL2, SCGB1D2, CYP3A4, CFL2, TIMM50, MIR503, KDM5A, NCOR1, LRP5, RBMY2DP, NFE2L1, ERVK-6, USE1, PPARGC1B,
HOXB1, PWAR1, EVL, E2F2, NR3C1, BRAF, DNASE1, BMP2, MPHOSPH10, MIR200B, CRY1, TNFRSF11B, RMDN2, ABCB11, COX4I1, MTG1, ANXA1, MYCBPAP, ROR1, KDM3A, SAT2, LAMA5, SPARC, ETV3, MSTO1,
MIR302B, CSN1S1, MAP1LC3B, TNFRSF10D, RAPGEF3, RPL8, ERVK-9, ADH7, DGKA, GPR161, PTP4A1, ABCA8, MNAT1, MEPE, MAZ, AKR1C4, CYP11A1, JMJD6, TYMP, CUL4A, MBL2, SETBP1, ZYX, HMGA1, CRIPAK,
SLC2A5, RASAL2, HMGCS2, RNH1, SDC2, TNK2, MIR300, MED28, FOXJ1, ENO2, SMARCD1, RNR4, SPINT1, MICB, SLC22A5, LIFR, BDP1, MTO1, LINC01527, B4GALNT1, CSF2, SLC35A2, SERPINH1, CYP1B1, SERPINB6,
SLC17A5, PAOX, NDUFS4, IHH, ANXA4, RBMY1D, PLS3, HOXC9, PSMD8, DDIT4, SYCP1, RCC1, MRPS23, PRPF19, PDCD1, DPYD, VASH2, GABRP, WNT5B, SLC39A10, BDH1, SUGP1, PCYT1A, PIK3R1, MSC,
DYNC2H1, IGF2, GMPR2, RASSF2, TIMELESS, TRAM1, DDIT3, ABRAXAS1, PAGR1, USP32, NFKBIA, PPP1CA, SF3B1, IL15, SLC6A4, CDKN2C, TERF1, RAB3GAP1, CCL7, STK11, CIB1, REV3L, DAPK2, RPE65, ABCC3,
PFN2, MIR140, GNA13, TYR, HSP90B2P, SLC38A6, MIR505, PREP, LIN28A, AKT3, RPS6KA1, PTH, IMMP2L, TLR2, CKB, ACP1, FLOT1, FGF1, IFITM10, BAK1, VANGL2, IL2RA, MIR502, YBX3, MAPRE1,
CGB8, NCOA4, CORO1A, RORA, SFXN1, GZMB, CSE1L, MIR335, SSTR1, ERCC2, FAM107B, EMP1, LLGL2, AJAP1, GLI2, MIR10B, JAK1, GRB14, IFNA13, SMN2, AHSA1, RPS6KA6, NCAM2, RMRP, ERVK-18,
MTHFR, EEF2, P2RX7, NDRG3, XK, POLR2J, IKBKE, PREX2, SNCA, TSG101, MLLT10, PTBP2, ARHGAP32, CDK12, APOD, SDF4, MLF2, CD44, MIR23B, E2F5, IFNA1, MORF4L1, MIR145, MIR455, CTLA4,
RCAN3, ARMC9, CD1A, ZNF613, SLC26A2, WDR43, LPAR3, CCN1, CEACAM6, MIR326, NUPR1, UGT1A3, RBP2, FIBP, GSTO1, SSBP4, KLF8, KCNH4, YWHAE, FABP3, COL4A1, ERCC5, BMP5, DAG1, MME,
IFNG, DPP4, MGMT, MAD2L2, MIR150, MIR9-1, NR4A3, ASAH2B, ERCC6, MRPS30, CD160, GSR, TMOD4, TET2, ATP2B3, NORAD, COL4A2, GHRHR, SLC20A1, CXCR2, SNW1, CCNJ, HEY2, SNORD14B, SLC7A11,
FHL1, NUDT6, NAT2, RUNX1, C1QBP, NFAT5, RPL7A, IL7, ATF3, KAT5, PTPRM, MMRN1, RHOC, KLK4, MIR506, CENPF, MAP3K20, ST6GALNAC5, TNKS, PLA2G4C, SREBF1, ERCC3, THOC1, TJP1, CD34,
DDHD2, FA2H, CTAG1B, CACNA2D3, BMPR1A, CRHR2, FMN1, NES, IL6ST, WDTC1, BST2, PES1, CENPB, XDH, NOD1, FRA7H, SLIT3, SARDH, KRT7, CHST11, NTS, CRX, ADGRF5, CKS1B, RASSF3,
DDX53, PSMD1, ZC3HAV1, SDHB, ITGB3, CYGB, ATP11A, TRPC5, SCAI, SHC3, MIR382, TLR4, LRRC26, LIMD2, TGFBI, S1PR2, CD1D, NR2F6, SRRM2, S1PR4, MAPK14, CRK, RSU1, SIK1, WIF1,
BHLHE40, POC1B-GALNT4, ADAR, PRLR, TEKT4, RANBP9, TRIM25, UPRT, HK1, P4HA1, FAM53A, CYB5A, S100B, LCN1, HSPB2, F2RL1, IL20RA, ZWINT, HFM1, RAB35, DCK, FOXN3, HRAS, CRY2, ZNF423,
PAK5, AGTR1, MERTK, LNPEP, PIPOX, CRP, ATRX, LAMB1, SCARB1, NAMPT, GPD1, RRP1B, TWSG1, MAP3K14, NSD3, COASY, ARHGAP10, THY1, MLXIPL, ARTN, EGLN3, CYP2C8, RND3, BABAM1, IL22,
ALK, ATF5, WDR77, C4B, ALAD, NQO2, GSTO2, ACAD8, PPP1R12B, BTK, RUNDC3B, F3, ALKBH5, SMARCA5, FKBP4, PLEK, LYVE1, TWF1, CITED4, IL17F, IGFBP3, SLC25A20, DGKZ, PLA2G6, BCL2L1,
HYCC1, MIR191, CEP55, TCF21, SLC22A4, ATP1B2, CASP2, RBM4, ADAM23, ZBTB10, NCSTN, IL17B, EDAR, NPRL2, TIMP4, WARS1, ADAM8, MAP3K7, KDM2A, FBXL13, MSH3, F2R, SLC19A3, CPOX, MIR122,
FASLG, NEU1, CDR3, CCN2, NPEPL1, NEIL2, HOXC8, ING4, ZMIZ1, CSN2, ADGRL2, NPAS2, C1QA, SRF, KRT13, MIR212, SLCO4A1, AKT1, RHOB, KEAP1, PIK3CD, FGF7, CCR2, LSM1, TRPM8,
C1orf52, PPP3CA, SGK1, MYH2, HNRNPR, SSRP1, GLS2, KLK8, DIO3, XRCC5, ARHGAP1, NXT1, MIF, LGR6, IL11, BACE2, AKAP9, DDIAS, TIPE3, GOLT1A, CLSPN, FGFR3, PRSS8, SPSB1, BIRC5,
MIRLET7B, CITED2, MECOM, NHERF2, PLEKHG6, NFIL3, FOLR2, ATP6AP2, CFL1, PARK7, HOXD10, PTP4A3, PGR-AS1, MIR187, MAP1S, MIR146B, DDX54, BRCA3, ARPIN, RPL39, EZR, MAP2K4, TXN, NMBR, ANGPT2,
TANK, TES, THRA, FRMD4A, TRIM21, SEPTIN4, TGFA, BTRC, NSUN6, ATP6AP1, POU2F3, GDNF, RAN, CAPN2, SYNJ2BP, PRKCE, H2AC20, LMO2, NGDN, FZD7, TMEM88, SUMO2, GDF3, GAS1, RRAS,
MLH3, ACTA2, MYC, CD40, TCEAL1, SHMT2, YY1, RALGAPB, TNS1, FOXQ1, PSMD4, CCR7, CD83, PPA1, MAP2K5, CHST9, ACP3, APOBEC3A, TSPAN16, CDKAL1, MIR499A, SIN3B, AXL, KRT14, APOA4,
DNM2, PRRX1, VIPR1, PNKD, PIEZO1, CTNNBIP1, TSHZ2, UMPS, HLA-DRB1, GCG, RIEG2, GTF3A, ADA, PPFIA1, GABARAPL1, ACKR1, TNRC6B, CRISP2, MPZL2, IL1B, SLC67A1, SCGB2A1, RSF1, CDKN2D, SCGB1A1,
BCL2L12, ST6GALNAC2, ICAM5, E2F4, SRGAP2, VWA5A, MGP, UBE3A, CD80, CHKA, UBC, GUCY1A2, KRT6A, CA12, NFE2L2, FMR1, GDF1, CCNL2, SHMT1, PGC, KLK13, MIR15A, BTF3P11, LIPG, RFC3,
NAP1L1, LIMS1, MAP3K10, CERS5, MIR206, JMJD1C, RNY1, MMP9, TAB2, F2, MIR147A, TRPV6, ZNF432, CT55, FGFR2, PPID, RNF11, SPRY4-IT1, ASH1L, IGDCC3, NOS1AP, RACK1, ADRA2B, NFATC2, NECTIN4,
SIGMAR1, DRD2, LSP1, MIR451A, E2F7, FASTKD2, MAP3K7CL, IGF2R, TTC4, CRIP1, TP53AIP1, ACVR1, ZNF184, HEY1, CRABP1, ANKRD11, PROX1-AS1, JPT1, KPNA2, PBK, UBL5, LATS1, WRAP53, HNF4G, ISL1,
APOBEC3B, DNAI7, MNX1-AS1, MIR125A, SMC4, AGT, ARID3B, COTL1, FRA7G, CD274, SOX10, CEACAM7, STARD3, LIMK1, LMO4, CAPNS1, POU2F1, RAB40C, LINC00886, RAB27B, CCNG2, ABCB5, TMEM54, VHLL, LRTOMT,
PALLD, AR, ABI1, ADAMTS2, CYP2D6, E2F8, USP13, SMPD3, IBSP, OIP5, DACH1, ZBTB38, DPT, ANO7, CETN1, HIVEP3, MTUS1, CTSB, COX8A, LINC00869, DDT, FGF18, EGLN2, LGALS4, GATD3,
PRODH, SNORD14C, FOXP2, CAV1, CREB3, PSMD10, FERMT2, MIR372, ATIC, HNF1B, LEPROT, MIR302C, SOS1, WDR5, IFI30, RFX1, CDK3, HCAR3, PER3, AFDN, PRDX2, CLUL1, INPPL1, IL17A, MTA3,
IQGAP1, SLC52A1, TAT, DIRC3, MIR612, S100A6, FGF10, AHCY, IMMP1L, TFAM, MSRA, CXCL13, HIC1, TNFRSF10B, PLB1, GGCT, KDM3B, CALB1, RIMS2, AHNAK, EFNB2, LAMC2, SERPINB4, MIR199A1, ERP29,
RIPK1, MAML1, SERPINB3, UGT1A10, CRAT, TIMM17A, IKZF2, SLC1A5, PPP2R1A, ME1, ETV5, HBB, PIP, BMP4, SCNN1A, MAP3K8, GH1, RA5, RELB, UFM1, P3H1, MAGEC2, NPM1, ADCY9, UGT1A1,
CTSO, BRF2, IL21, CD109, FKBP1A, HTATIP2, MBTPS1, PAEP, HBEGF, EIF2S2, CD33, HMGN1, CSK, DIABLO, SUPT20H, PPARD, DST, PHLPP2, MIR31, RET, SKA2, MIR542, FADD, CISD2, GTF2H4,
CD24, GHSR, KLHL1, MYOD1, ACKR3, XBP1P1, CTAG1A, MIR6861, RRM1, BRD8, RASGRP3, HDC, FUT4, MMP7, CTSD, ARFGEF1, ERAL1, CASC8, MIR578, BRSK1, SEL1L, ADAM30, FAAH, MDM2, CASR,
SMURF1, HMMR, ABCC1, TRAK2, SIM2, CXCL12, MAP3K12, GRK2, BIN1, ELF5, PBX1, INTS2, MIR409, PCDHGB6, PRMT1, BAG1, GATA5, ARAP3, FERMT1, HYCC2, NUMA1, PRDX3, NLRP6, MIR342, MIR655,
GKN1, PGRMC1, ADORA2B, LINC-PINT, TIMM8A, KDM6A, NEK3, PRKCZ, IGF2BP3, SUB1, EPSTI1, SNCG, CATSPERT, EI24, AIMP2, COMT, NRP2, ATP7A, MARVELD1, DKK2, RALY, DSC3, BNIP1, GRK3, MPRIP,
IGFBPL1, ARL17B, RAB1B, STAT5A, PLA2R1, TACC1, ANTXR1, GCLC, RMND1, PTEN, PTPN22, FUT1, GDF15, KLK15, LEF1, SMAD1, PER2, ZDHHC5, BLID, TPX2, GJC2, CCL25, CCNC, MIER3, ALOX15,
LINC02143, RYR3, SPAM1, CFAP97, CELSR2, BAP1, FRS2, FSHR, AKAP13, EIF3C, MIR99B, MIR496, BCHE, MAP3K5, BCO1, NOP9, SALL1, ADRB2, LINC00583, CDC123, ZFP36, IGF1, HRG, LDHA, CTU1,
SNORD35B, MAPK6, IL21R, TGFBR1, FGFR4, PARP8, MIR423, SMARCA1, RRAS2, PGR, HSPG2, CCRL2, SRY, ZFP36L2, RASGRF1, HOXC10, VEGFD, EDN1, CCDC88C, PRSS23, UBE2E3, ECD, PRPF31, RASD1, GOPC,
MFT2, MPP4, SLC48A1, CGB5, PLA2G4A, IGF2BP1, TPTEP2-CSNK1E, LOC400499, KIF3C, UBE2S, TBPL1, SLC6A8, WDHD1, MR1, ADAM10, DMXL2, ABCB6, PF4, ATP2B1, USHBP1, HOXD13, HSPB1, AMBP, IDH1, FYN,
KRT19, IL13, KLK9, TM4SF1, STAP2, CCL28, MIR221, TMPRSS6, MIR375, PTPRC, IKZF3, TRBV20OR9-2, S100A9, MIR452, FLNA, NTF3, PYCARD, MIR7-2, FGF2, TTC39A, OBP2A, PPP2R2B, VAV2, MXD1, MYH11,
PKM, MAP2K3, NUCLEOLIN, CSNK2A2, STIM1, RBM39, DPEP1, ARHGAP11A, CEBPD, AGK, PITX2, SSX2B, SHH, PIWIL1, TNFSF10, CCNB1, ST8SIA2, VEGFA, MYO10, CD40LG, FHIT, PSMC4, CCT4, TEX101, FBLN5,
VTCN1, MAGED4B, ATXN3L, C4BPA, FCGR2A, KMT2D, HAS1, PRKN, NAA10, PRH1, MSN, CACUL1, PPP1R8, DYM, RRM2, PTPRD, RGS2, NDP, RASSF7, MEFV, SULT1E1, FOXF1, STK3, FOXO3, RASA1,
EEF1A2, POTED, ZBTB35, CHM, MIR421, SCGB3A1, HM13, MIR562, HAGH, HTR3C, CCNE2, TACR1, NECAB3, CRYGC, SNAI2, PDLIM4, SERPINE2, TICAM2, TAC1, EIF4E3, WRN, NBR1, INHBB, PDGFRB, ABCC12,
BMAL1, CLDN5, MUC2, MAGED2, MCPH1, PSMC3, MFAP5, LRPAP1, DYNLL1, PIK3C2B, ZNF652, WDR3, SMO, GFAP, TMPRSS13, SOD3, PYGO2, PHLPP1, HSPD1, L1CAM, NR0B2, ZMYND11, ANKRD12, VPS4B, MRPL58,
DOK7, PDLIM5, EED, RFC1, PTGER4, DUSP23, DNER, ELP1, MIR374A, CAVIN3, XRCC1, PRRT2, CD53, SETD2, AXIN1, LRP1, NCKAP1, CBX5, KMT5A, ARL11, RPS6KB2, DUSP2, LOXL2, CASP4, CCDC170,
KRT81, ISG15, HSD11B1, ZFX, ZFAS1, ARHGEF5, MMP12, RAB6B, STEAP1, RHAG, NUCB2, ACTB, GLI1, MAGEE1, DLX4, PDLIM1, NFIX, PLOD2, PSEN1, COL11A2, HEXIM1, TET3, MSX1, SULT4A1, BBC3,
SEMA6B, DLK1, LHCGR, NCOA3, GNB1, TPT1, SKP2, LOXL4, CD276, SCN1B, EPHA4, ISG20, AMD1, DCTN6, MIR362, SOD1, SVEP1, EPB41L3, SNHG16, CHUK, ADRB3, FCGR3A, DEPP1, RBL1, SLC19A1,
PSMC3IP, GLB1, TRIM28, MTMR11, ANKIB1, LTF, SQSTM1, SUMO3, NOP16, EFNA2, ERVK-12, TMEM70, USP9X, BGLAP, CARD16, HSD17B13, TRIM16, GNA12, MIR27B, PKLR, ELF4, PCDH8, WNT3A, ARHGAP5, BRINP1,
PTGES, KDM1A, SLC2A2, MSX2, TPM2, TBL1XR1, CDKN2B-AS1, DCTN3, HNMT, FSCN1, CNKSR1, SHOX2, ENPEP, SMC1A, CD68, PIK3CG, ARSA, TFF1, WLS, MST1, HOXC6, MIR95, RAP2B, SLC37A1, EIF3H,
FNBP1L, RPL3, TRAF4, FGF19, RAB1A, BIK, NEUROD1, MT1F, TIPARP, CDC42, VTA1, CA2, DKK3, USF2, ZNF654, NUS1, SOX2-OT, KCNMA1, NLRP3, MIR93, IRF8, PSMA1, PROS1, ELL3, ANG,
CSTA, CDC6, DENR, PADI1, MCM5, WDR26, SERPINF1, SHROOM4, ST18, NEDD4, MUC6, SH3GL2, TNFAIP2, SLC5A5, JUN, PSIP1, ANXA5, SLC18A1, GSTM2, INTU, MIR99A, HNRNPD, SULT1A2, MIR185, NEURL1,
SGK3, MYOM2, TYW2, STX18, MFN2, MTOR, SLC30A2, STAT5B, ABCC2, UBASH3B, TYMS, DDB2, CHRNA4, NCKIPSD, MIR661, GRID2, PEG10, C20orf181, SFRP2, PHLDA1, NELFE, TLR1, BCAS2, TIE1, CDA,
AKR1C1, PDGFRA, KIN, ERBB2, SALL4, RBL2, PHF20L1, TSHZ1, FGR, TP63, CASP1, MIR27A, TMPRSS3, TMEM14C, HAVCR1, TXNRD1, MUC17, MIRLET7G, VIM, CXCL2, IGFBP2, PDS5B, THBS1, TOP2A, CYP2C19,
SLC16A1, TBX3, RUVBL1, PIK3C3, FCGR2B, F10, S100A8, KIF24, HSPA1B, TPD52L1, CIP2A, H2BC6, KRIT1, RPS6KA5, MIR630, NDST1, ANGPTL2, ERVK-11, CXADRP1, PBOV1, PAPOLG, MT1H, KDM2B, SMUG1, MTCO2P12,
AGER, VIP, MT-CO2, IL23R, PIGK, MIR98, MRTFA, PRDX5, SHC1, SMN1, CXCL9, ARNT2, ARF1, MIR302A, CSF1R, ATF6, MBD2, HIPK2, FOXF2, IDUA, MTMR3, SRI, HTN3, XPA, RRAD,
CUL2, EPHX1, ATG12, AAGAB, PDPK1, PSAT1, ELF1, MIR148A, MMP25, KL, XIAP, CDK5, GNRHR, SLC25A43, RAB3A, DNAJB4, BCAR1, PCLAF, SACK1D, DNM1L, LILRB1, RAB6C, CRMP1, MIR484, IRX5,
PIBF1, ASCL1, THAP10, PCNT, EPG5, UGT2B7, MIR1207, SOX11, ING5, PTGDS, HOXA@, CBLL2, NMI, PLVAP, PR@, SLC6A5, SIX1, KLK3, MEN1, AAAS, TUBB, BCAS3, FILIP1L, PAWR, MIR584,
MTX1, CORO1C, RHBDF2, BCL3, MSI2, TAP2, TMEM132E, ALDH1A2, PCP4, PPP1R1B, NOLC1, PELP1, NRG1, LTB4R2, CAMK1, CPB1, RHOA, SREBF2, GADD45A, TP53BP2, UIMC1, TYRP1, RAB8A, PLA2G10, KRT20,
PIM1, RARA, CYP3A7-CYP3A51P, RPS14, COPS8, CTSL, ARID1A, NONO, CYP24A1, SDC1, CTDSPL, CGB3, MIP, MIR378A, AKR1B10, CARD14, GSTM3, CYP4B1, TRIO, SOX9, TARDBP, MIR29B2, BHLHE22, UBR5, VTN,
KRT88P, PRAME, IL4, NUDT5, PPP2R5E, CCL4L1, MIR4732, TOB1, LIN28B, CD38, CCL20, GIPC2, PPP1R15B, EMILIN2, DAPK3, LIN9, ITGA6, ADSS1, IL9, PTTG1IP, CABIN1, ACSBG1, RHOQ, RGS17, OGG1,
POU4F2, RNF168, CUL3, CUX1, EPS15, CDC25B, ABL2, RPS6KA3, CPT2, FSIP1, CDC27, CDK11B, CSH2, EDN3, PPP2CA, UTRN, NGFR, IMMT, EIF4EBP1, RB1, UGCG, BLTP2, MIR340, SYBU, KLF15,
CXCR3, DOCK1, HSD17B7, MMP26, CDH2, SLC26A4, ARHGEF1, MUC1, DNAH8, DROSHA, MEMO1, APCS, PRMT6, CMSS1, VAV3, GEN1, MPO, RNF146, MSMB, ATP7B, PEAK1, MIR137, PTK2, CCN5, PPP1R2C,
RAD52, KLF5, LAMP3, BYSL, RPAP1, RAF1, IL31RA, NTN1, UBE2T, SELP, DDX46, DIP2A, RINT1, SNORD44, HOXA5, PRICKLE2-AS1, SARS2, MUC15, STRAP, ARHGAP24, BAG3, CALM2, KDM1B, CLIP1, TK1,
MYO9B, SLC13A5, SIAH2, SLC3A2, SLC12A6, KIF26B, PIGU, SND1, PRKACA, MAP3K11, MIB1, CST6, ZNF469, MIRLET7A2, NPY, AKAP12, PRDM14, MGAT1, MARK2, AD11, CPSF6, PDGFD, SLC2A10, CLDN1, CTAA1,
HADHB, RSPO3, CD177, SIX2, EPS8, ZBP1, FZD8, POLD1, CASP8, HNRNPA2B1, MOK, KIR2DS2, KDM4A, CADM1, TNFRSF18, MIR494, PPP1R14C, PARG, SLC4A7, SLC13A2, ABCC8, SRA1, TGFB1, BCR, PVT1,
MAOA, CA9, LRRC4, HSPA1L, MED19, CCAR2, ANXA7, LEPR, YAP1, RAD17, EIF4B, VCP, NFKB2, MIR190A, MT3, RAD1, CDH3, SMC6, MEGF9, APRT, NUMB, HOXA-AS2, CMM, ERCC4, TLK2,
C10orf90, ITGAV, ADAM11, ZNF300, SIVA1, MIR219A1, MAP2, BCAR3, RAD54L, MOS, ZFYVE26
